Organism: Bos taurus
Source: Gene Ontology annotations
Aspect: molecular function
Evidence codes: IBA biological aspect of ancestor; IEA electronic annotation; ISS sequence or structural similarity

Genes annotated directly (5):
- NUDT17 (nudix hydrolase 17): enables, IBA
- SELENOO (selenoprotein O): enables, IEA
- NUDT6 (nudix hydrolase 6): enables, IEA
- NUDT12 (nudix hydrolase 12): enables, IEA; ISS; IBA
- FLAD1 (flavin adenine dinucleotide synthetase 1): enables, IEA

GO term: NADH pyrophosphatase activity
Catalysis of the reaction: NADH + H2O = AMP + NMNH + 2 H+.
Identifier: GO:0035529
Synonyms: NADH diphosphatase activity; NADH pyrophosphohydrolase activity
Parent terms: is a dinucleotide phosphatase activity
